deiminase
Homo sapiens, Harmonizome dataset GeneRIF Biological Term Annotations

Set type: biological term
Association: gene-biological term associations from literature-supported statements describing functions of genes
Measurement: association by literature curation

Genes (14):
- TP53 (tumor protein p53)
- JUN (Jun proto-oncogene, AP-1 transcription factor subunit)
- S100A3 (S100 calcium binding protein A3)
- H3C14 (H3 clustered histone 14)
- H4C16 (H4 histone 16)
- PADI3 (peptidyl arginine deiminase 3)
- PADI1 (peptidyl arginine deiminase 1)
- SFN (stratifin)
- PADI4 (peptidyl arginine deiminase 4)
- PADI6 (peptidyl arginine deiminase 6)
- PADI2 (peptidyl arginine deiminase 2)
- OSGIN1 (oxidative stress induced growth inhibitor 1)
- CXCL8 (C-X-C motif chemokine ligand 8)
- FOS (Fos proto-oncogene, AP-1 transcription factor subunit)
